TG(14:1(9Z)/22:6(4Z,7Z,10Z,13Z,16Z,19Z)/18:3(9Z,12Z,15Z))
Homo sapiens, Harmonizome dataset HMDB Metabolites of Enzymes

Link: http://www.hmdb.ca/metabolites/HMDB48384
Set type: metabolite
Association: protein-metabolite associations by manual literature curation
Measurement: association by literature curation

Genes (34):
APOA1, APOA4, APOA5, APOB, APOC3, APOE, CD36, CEL, CES1, CETP, CPT1A, CPT1B, CPT2, DGAT1, DGAT2, LIPA, LIPC, LIPE, LIPF, LIPG, LPL, MGLL, MOGAT1, MOGAT2, MOGAT3,
MTTP, P4HB, PLB1, PNLIP, PNLIPRP1, PNLIPRP2, PNPLA3, PNPLA4, SLC27A1
